CARBIMIDE
Homo sapiens, Probes & Drugs

Targets (4):
- ALDH1A1 (aldehyde dehydrogenase 1 family member A1): inhibitor
- ALDH1B1 (aldehyde dehydrogenase 1 family member B1): inhibitor
- ALDH2 (aldehyde dehydrogenase 2 family member): inhibitor
- ALDH3B2 (aldehyde dehydrogenase 3 family member B2): inhibitor, antagonist
